Organism: Caenorhabditis elegans
Source: WormBase phenotype annotations

Genes whose perturbation gives this phenotype (7):
- apy-1 (Apyrase apy-1): (RNAi) WBPaper00031456
- flu-1: (allele) WB:WBVar00143674
- flu-3: (allele) WB:WBVar00143673
- flu-4: (allele) WB:WBVar00143676
- him-7: (allele) WB:WBVar00144031
- pst-1 (Adenosine 3'-phospho 5'-phosphosulfate transporter 1): (allele) WBPaper00036358
- shc-1 (SHC-transforming protein homolog 1): (allele) WBPaper00032241

Phenotype: intestinal fluorescence increased
Animals exhibit an increase in the accumulation or expression of biochromes or any other substances that fluoresce in the intestine.
Identifier: WBPhenotype:0000392
Parent terms: is a alimentary system pigmentation variant
